Relations of Homo sapiens KRTAP4-7 in curated interaction databases, through Pathway Commons

KRTAP4-7 interacts with CATSPER1 (IntAct/BioGRID) [PMID 25416956]; FAM76B (IntAct/BioGRID) [PMID 25416956]; GLRX3 (IntAct/BioGRID) [PMID 25416956]; GPRIN2 (BioGRID) [PMID 25416956]; HOXA1 (IntAct/BioGRID) [PMID 25416956]; KRTAP10-3 (BioGRID) [PMID 25416956]; KRTAP10-8 (IntAct/BioGRID) [PMID 25416956]; KRTAP26-1 (IntAct/BioGRID) [PMID 25416956]; KRTAP9-2 (IntAct/BioGRID) [PMID 25416956]; MEOX2 (IntAct/BioGRID) [PMID 25416956]; NOTCH2NLA (IntAct/BioGRID) [PMID 25416956]; OTX1 (IntAct/BioGRID) [PMID 25416956]; SMCP (IntAct/BioGRID) [PMID 25416956]; SPRY2 (IntAct/BioGRID) [PMID 25416956].